L-malate dehydrogenase (NAD+) activity
Xenopus tropicalis, Gene Ontology annotations

Catalysis of the reaction: (S)-malate + NAD+ = oxaloacetate + NADH + H+.

Identifier: GO:0030060
Synonyms: NAD-L-malate dehydrogenase activity
Parent terms: is a malate dehydrogenase activity; is a oxidoreductase activity, acting on the CH-OH group of donors, NAD or NADP as acceptor
Aspect: molecular function
Evidence codes: IBA biological aspect of ancestor; IEA electronic annotation

Genes annotated directly (3):
- mdh1 (malate dehydrogenase 1): enables, IEA; IBA
- mdh1b (malate dehydrogenase 1B): enables, IBA
- mdh2 (malate dehydrogenase 2): enables, IEA; IBA
